DG(22:5(7Z,10Z,13Z,16Z,19Z)/18:3(9Z,12Z,15Z)/0:0)
Homo sapiens, Harmonizome dataset HMDB Metabolites of Enzymes

Link: http://www.hmdb.ca/metabolites/HMDB07743
Set type: metabolite
Association: protein-metabolite associations by manual literature curation
Measurement: association by literature curation

Genes (120):
AGK, AKAP13, ARAF, ARHGAP29, ARHGAP45, ARHGEF2, ARHGEF28, AWAT1, AWAT2, BRAF, CDC42BPA, CDC42BPB, CDC42BPG, CDIPT, CDS1, CDS2, CEL, CHN1, CHN2, CHPT1, CIT, DAGLA, DAGLB, DEF8, DGAT1,
DGAT2, DGAT2L6, DGKA, DGKB, DGKD, DGKE, DGKG, DGKH, DGKI, DGKK, DGKQ, DGKZ, GAL3ST1, GMIP, KSR1, KSR2, LIPC, LIPE, LIPF, LIPG, LPL, MOGAT1, MOGAT2, MOGAT3, MYO9A,
MYO9B, PCYT1A, PDZD8, PGS1, PITPNM1, PLCB1, PLCB2, PLCB3, PLCB4, PLCD1, PLCD3, PLCD4, PLCE1, PLCG1, PLCG2, PLCH1, PLCH2, PLCZ1, PLEKHM1, PLEKHM1P1, PLEKHM3, PLPP1, PLPP2, PLPP3, PNLIP,
PNLIPRP1, PNLIPRP2, PNLIPRP3, PNPLA2, PNPLA3, PNPLA4, PRKCA, PRKCB, PRKCD, PRKCE, PRKCG, PRKCH, PRKCI, PRKCQ, PRKCZ, PRKD1, PRKD2, PRKD3, RACGAP1, RAF1, RAPGEF2, RASGRP1, RASGRP2, RASGRP3, RASGRP4,
RASSF1, RASSF5, ROCK1, ROCK2, SGMS1, SGMS2, SNTG1, STAC, STAC2, STAC3, TNS2, TRPC3, TRPC6, TRPC7, UNC13A, UNC13B, UNC13C, VAV1, VAV2, VAV3
